Organism: Xenopus laevis
Source: Gene Ontology annotations
Aspect: molecular function
Evidence codes: IEA electronic annotation

Genes annotated directly: enables, IEA (4):
alpl.L, alpl.S, alpi.2.L, alpi.L

GO term: alkaline phosphatase activity
Catalysis of the reaction: a phosphate monoester + H2O = an alcohol + phosphate, with an alkaline pH optimum.
Identifier: GO:0004035
Parent terms: is a phosphatase activity
